Transcription factor: ZNF70 (zinc finger protein 70)
Species: Homo sapiens
Database: ChEA3 tissue library, retina
Content: genes co-expressed with the factor in samples of this tissue

Co-expressed genes (300):
ZNF383, FBXL2, TPTEP1, RPL23AP82, ZSCAN5A, NLRP8, ZNF571, MUC6, GOLGA6L6, PNLIPRP1, MUC12, ZNF793, EYA3, POTEB, BX004987.1, CDC20B, GPR82, ZNF773, AC008132.13, CFAP92, RP11-421K23.1, TIGIT, HHLA2, ZNF506, RP11-346I3.2,
RP11-481L19.3, SDR9C7, RFX2, ZNF585B, KCNA7, KLF8, TRIM53AP, SCGB3A2, RP4-771M4.2, SCIMP, RP11-566K19.12, ZNF675, S100A7A, ABCC13, RAET1M, FAM169BP, OPHN1, WTIP, TRPV3, ZNF519, ZNF674, KCNMB1, FAR2P1, MTRFR, MTCO1P1,
TMPRSS2, PEX26, ZSCAN30, ZNF670-ZNF695, ASB18, AC009299.4, FUT2, ERVW-1, CYB5R5, VNN3P, LINC02898, LILRA1, CYB5R4, CFLAR, ALG11, OR2T7, NFX1, CTB-167G5.6, ZNF630, SLC14A2, AL691477.1, CD1C, AL023806.1, PPP5D1P, MX2,
TMC2, ZNF766, ZKSCAN3, STAB2, ZNF493, CTD-3088G3.8, ZNF850, GAB3, ZNF347, APOL4, HHLA1, KCNJ6, CATSPERG, LOXHD1, ACSF3, HELB, MPV17L, SFT2D2, FAM120C, REL, CYP4F30P, HNRNPA1P23, ZNF562, C12orf76, MYLK3,
LIMS3, ZNF429, TPH2, RP11-153M7.3, MYORG, CHST6, TOGARAM2, SPTLC3, ACSM2A, HLA-L, CHMP1B2P, CCDC125, FAM47E, CCDC122, ZNF585A, VAV1, CCDC30, VTCN1, GYG2P1, TMEM182, RP11-93M12.1, ALG13, TMEM236, MUC4, RP11-157L3.11,
LINC00431, L2HGDH, ZNF814, RPS6KA5, FBXO15, AC073065.3, EFHC1, FAM228B, RP11-1023L17.2, SLC16A7, ARHGAP28, INO80C, ZNF665, PMM2, SLC19A3, CYP2B6, PGM5P2, SHISA9, SLC35E3, TMEM154, SNX20, GSTO2, C5AR2, GOLGA2P11, CCDC144BP,
CDH26, GABRP, GSTM2, CSF2RA, FAM221A, MORC4, USP18, GALR1, RP11-504P24.3, RP11-159F24.2, DNAH3, XAF1, ANKRD36BP2, GPR141, LILRA5, TMEM212, DNM1P51, ZNF813, ZC3H11D, CFAP69, KRT26, ZNF19, TCF23, KCTD19, MUC3A,
CORIN, ADGRE2, FBXO24, RP11-1217F2.17, NXNL2, LY9, OR4C4P, TPM3P9, ANKLE1, SIGLEC8, SDR42E1, GNRHR2, C13orf42, HTR3B, OR4A14P, ZNF66, CYP3A5, MGAT4C, IL12RB1, MC2R, KLRD1, CASP10, FOXL2NB, NPAP1, PPIAL4G,
ZNF527, ITK, MTCO1P46, CCL22, PARP15, PIK3C2G, CACNA1A, LST1, IGFL2, SHISAL2A, CYSLTR1, HERC2P5, CFAP54, RASEF, ANKRD13C-DT, TMEM106A, OR7A17, NCKAP1L, KLHL33, CCDC144A, AC079753.4, ZNF426, ANKRD20A19P, ABHD12B, FIRRM,
HYAL4, HERC2P8, WHAMMP3, SLC9A4, SSX5, MTO1, GRAMD4P3, KLKP1, RP11-307A17.2, ZNF445, KCNJ15, HNRNPA1P54, VWA3B, GAPT, MTCO3P17, CHST12, SZT2, TPM4P1, ITGAL, ALOX12P2, ASB4, CLN5, POU2AF1, TFPI, PGBD2,
SRD5A1, INKA2, WDPCP, FCRL5, C4orf36, CELA3A, PCDHA4, NBPF9, OR7E94P, RP3-449O17.1, SPINK1, CEACAM22P, MYCBPAP, IKZF3, ORC4, RP11-98J23.1, SH2D3A, CYP46A1, TMEM213, BTBD19, PXMP4, CCDC169, F2RL3, KATNAL2, KCNV1,
LHFPL5, REXO1L1P, LINC00680, KIAA1328, MYOM3, AL354828.1, B4GALNT2, CTD-2311M21.2, GRIN2B, ARL10, HERC2P4, MTND5P32, HYKK, ZNF556, SULT1B1, AKR1B15, ZNF546, NAALADL2, TBC1D8B, CD300E, FCAR, BCL2L14, ATP9B, ZNF233, KIR3DL2
